Organism: Homo sapiens
Source: Rat Genome Database disease ontology annotations
Evidence codes: EXP inferred from experiment; IAGP association of genotype and phenotype

Genes annotated directly (1):
- C3 (complement C3): EXP from CTD; IAGP from ClinVar; IAGP from OMIM; 8 more

Disease: age related macular degeneration 9
An age related macular degeneration conferred by variation in the C3 gene on chromosome 19p13.
Identifier: DOID:0110021
Synonyms: ARMD9
Parent terms: is a age related macular degeneration
